ubiquinone biosynthetic process (GO:0006744)
Danio rerio, FishEnrichr library GO Biological Process 2018

Set type: genes annotated to a Gene Ontology biological process

Genes (13):
- coq10b (coenzyme Q10B)
- coq2 (coenzyme Q2, polyprenyltransferase)
- coq6 (coenzyme Q6 monooxygenase)
- coq7 (coenzyme Q7, hydroxylase)
- coq8aa (coenzyme Q8A, genome duplicate a)
- coq8b (coenzyme Q8B)
- coq9 (coenzyme Q9 homolog (S. cerevisiae))
- fdxr (ferredoxin reductase)
- ndufa9a (NADH:ubiquinone oxidoreductase subunit A9a)
- si:ch73-141c7
- si:dkey-190g6
- si:dkey-36g24
- ubiad1 (UbiA prenyltransferase domain containing 1)
